GO term: regulation of gene expression
Species: Macaca mulatta
Database: Gene Ontology annotations
Description: Any process that modulates the frequency, rate or extent of gene expression. Gene expression is the process in which a gene's coding sequence is converted into a mature gene product (protein or RNA).
Identifier: GO:0010468
Parent terms: is a regulation of macromolecule biosynthetic process
Regulates: regulates gene expression
Child terms with annotated genes: regulation of cytokine production (564); pre-B cell allelic exclusion (3); regulation of production of molecular mediator of immune response (111); regulation of DNA-templated transcription (2727); post-transcriptional regulation of gene expression (371); positive regulation of gene expression (805); negative regulation of gene expression (747); signal transduction involved in regulation of gene expression (4); regulation of heterochromatin formation (13); circadian regulation of gene expression (49); epigenetic regulation of gene expression (213); regulation of RNA splicing (132); regulation of post-transcriptional gene silencing (21); regulation of gene silencing by regulatory ncRNA (26); regulation of mRNA catabolic process (152); regulation of mitochondrial gene expression (26); maternal-to-zygotic transition of gene expression (1); negative regulation of transcription initiation-coupled chromatin remodeling (2); regulation of protein maturation (31); regulation of rRNA processing (14); regulation of tRNA processing (2)
Aspect: biological process
Further genes annotated only to more specific terms: 3693
Evidence codes: IBA biological aspect of ancestor; IEA electronic annotation; ISS sequence or structural similarity

Genes annotated directly (1):
- TGFBR1 (transforming growth factor beta receptor 1): involved in, ISS

Genes annotated directly: involved in, IBA (68):
A0A1D5Q151 A0A1D5QC00 A0A1D5QI20 A0A1D5R6D4 A0A1D5RGU8 A0A5F7ZNK7 A0A5F7ZXV8 ADNP2 ANKRA2 C1D CGGBP1 CHD6 CHD7 DHH DPPA5 F7EGV7 FEZF2 HMG20A HMG20B HNRNPDL IHH JARID2 KDM4A KDM4B KDM4C
KDM4D KDM6A KDM6B LOC106993426 LOC106995677 LOC693283 LOC693602 LOC693908 LOC703832 LOC705507 LOC718749 LOC721718 MEFV NFKBID NKAPL PRDM12 PRDM13 PRDM15 PRDM4 PRDM6 RFPL1 RFPL4A SHH TARDBP TOB1
TOB2 TRIM11 TRIM17 TRIM21 TRIM22 TRIM39 TRIM4 TRIM5 TRIM58 TRIM6 TRIM60 TRIM68 TRIM77 UTY YBX1 YBX2 YBX3 ZNF485

Genes annotated directly: involved in, IEA (165):
INSR, IRF8, KAT2B, DNMT3B, WNT3A, EIF1B, EXOSC3, ZNF346, MET, DRD3, SMAD1, MDFI, SMAD5, TFDP1, VHL, KAT2A, F7D2W5, RBM39, CDK6, ZBTB16, MEPCE, AFF2, TAPBP, RORB, AFF3,
SMAD4, CDH1, IGF1, TSHZ1, CRYBG2, IRAK1, LRPPRC, METTL23, PSEN1, EIF1, LRRK2, STX3, JAG1, ERN1, AIFM3, TENT2, BAP1, MARF1, NFKBIL1, MDFIC, SRPK2, APLNR, MEGF8, ADCY4, ZNF335,
A0A5F8A1N8, RNASEL, RO60, EXOSC10, PDGFB, TET2, CD40, CUL3, RORC, ZNF683, MCPH1, NFKB1, USP16, INTS11, GLI2, SMAD3, PCGF5, TNRC6C, HIF1A, PIN1, ATRAID, IRF5, STOX1, NFATC3, AHR,
ZNF512B, PRMT3, TRIM32, MSL3, PRMT6, SRCAP, PROX1, DOT1L, ZNF512, RELB, ZNF445, STX1B, ACVR1B, KMT2E, A0A5F7ZAM7, PKD1, AFF1, ROCK1, KLF15, NFKB2, TAF5L, NUCLEOLIN, NIPBL, RORA, TTC5,
FOXP1, HTATIP2, CDK4, GLI1, UPF1, SMAD2, ATP1B1, CRKL, CIAO3, GLI3, SNIP1, GNB3, HMHB1, KIFBP, A0A5F8ALR5, NFAT5, SMAD9, BACH2, ZNF239, TTC21B, PHOX2B, ZC3H12A, HNRNPU, DDX21, ERN2,
IL23A, INSM1, MC1R, TSHZ3, TET1, RBL1, NELL1, TFDP2, KDM8, AFF4, SMAD7, TSHZ2, LOC713120, NR4A2, PIAS4, TFDP3, ZFP36L1, TET3, TNFRSF1A, HRG, ATM, RBM23, CBX1, DNMT3A, JMJD4,
COMMD3, BEND6, PASD1, MDM2, ANKRD2, CD40LG, RBL2, RIPK3, TRIB1, MYOD1, PTPRC, ASH2L, PCBP4, MYCBP2, A0A1I7Q488

Genes annotated directly: involved in, IEA; IBA (5):
ADNP, HNRNPAB, HNRNPD, TRIM44, SETD2

Genes annotated directly: involved in, IBA; IEA (4):
- ATXN7L3B (ataxin 7 like 3B)
- CRIP1 (cysteine rich protein 1)
- TCF19 (transcription factor 19)
- TRIM38 (tripartite motif containing 38)
